ETHYNODIOL DIACETATE
Homo sapiens, DGIdb

Targets (4):
- AR (androgen receptor): DTC
- ESR1 (estrogen receptor 1): TEND, TdgClinicalTrial
- NFE2L2 (NFE2 like bZIP transcription factor 2): DTC
- PGR (progesterone receptor): agonist; ChEMBL, TEND, TTD, TdgClinicalTrial
